# PD217041

Organism: Homo sapiens
Source: Probes & Drugs

Targets (4):
- CA1 (carbonic anhydrase 1): biochemical pActivity 7.38
- CA12 (carbonic anhydrase 12): biochemical pActivity 7.03
- CA2 (carbonic anhydrase 2): biochemical pActivity 9.1
- CA9 (carbonic anhydrase 9): biochemical pActivity 9.68
